Gene set: Optic Atrophy, Autosomal Dominant
Species: Homo sapiens
Database: Enrichr library DisGeNET
Set type: genes associated with a disease
Resource: https://www.disgenet.org

Genes (28):
- AFM (afamin)
- CDH1 (cadherin 1)
- CDKN1A (cyclin dependent kinase inhibitor 1A)
- CYP1B1 (cytochrome P450 family 1 subfamily B member 1)
- DGKG (diacylglycerol kinase gamma)
- DNM1L (dynamin 1L)
- ELAVL1 (ELAV like RNA binding protein 1)
- ERG (ETS transcription factor ERG)
- FXN (frataxin)
- GSTM1 (glutathione S-transferase mu 1)
- GSTT1 (glutathione S-transferase theta 1)
- KIF1B (kinesin family member 1B)
- MAD2L1BP (MAD2L1 binding protein)
- MFN1 (mitofusin 1)
- MFN2 (mitofusin 2)
- NOS3 (nitric oxide synthase 3)
- OPA1 (OPA1 mitochondrial dynamin like GTPase)
- OPA1-AS1 (OPA1 antisense RNA 1)
- OPA3 (outer mitochondrial membrane lipid metabolism regulator OPA3)
- OPA4 (optic atrophy 4 (autosomal dominant))
- OPTN (optineurin)
- PHLDA2 (pleckstrin homology like domain family A member 2)
- SLC14A1 (solute carrier family 14 member 1 (Kidd blood group))
- SOD1 (superoxide dismutase 1)
- SPG7 (SPG7 matrix AAA peptidase subunit, paraplegin)
- TOMM40 (translocase of outer mitochondrial membrane 40)
- TOMM70 (translocase of outer mitochondrial membrane 70)
- WFS1 (wolframin ER transmembrane glycoprotein)
